ZNF878 (zinc finger protein 878)
Homo sapiens, ChEA3 tissue library, pancreas

Content: genes co-expressed with the factor in samples of this tissue

Co-expressed genes (300):
PAF1, HMX2, CCT6A, CTPS1, PSMC4, RGS20, HMX3, FBL, PRAME, MED29, ZNHIT6, CBX3, FOXO1B, TIMM50, SLC35F2, FBXO27, AKT2, RP11-126O22.1, POLR1E, ARHGAP11A, HOXC13, CEP55, TPX2, HSPA8, MELK,
DDIAS, UBE2S, RRM2, BARX1, HOXC10, FBXO17, NUP98, CEND1, CARD18, RBM24, EIF3K, RUMY2, HHIPL2, NRIP3, IPO7, ELOVL2, HOXC12, RP11-501C14.7, RPS16, RUMY4, CYB5R2, NEMP1, ATF5, CIP2A, ERCC6L,
ERLIN1, KIF4A, TCP1, SUPT5H, TSR1, MYBL1, VAX1, FIGNL1, BUB1B, NOLC1, EID2, RACGAP1, EIF3B, BUB1, ESX1, CDCA5, TMEM278, H3P4, NCEH1, BTG4, SH2D5, PRR35, SNX18P7, TYMS, ALYREF,
EIF4G2, SPAG5, CABYR, VIM, DDX43, CENPI, NSUN2, RYK, ECT2, CTB-14A14.2, B4GALNT1, MSH2, IDE, OOEP, ARHGAP19, KIF23, TRIM6, SAMD4B, KPNB1, CBX1, HSP90AB1, SLC10A4, RUMY1, RP11-125H8.1, DRAP1,
RP1-302G2.5, CEP85, MREG, MTFR1, TOPBP1, OTUB2, DEPDC1, CGAS, PCYT1A, DLAT, CDC7, KCNQ5, ANLN, NEU3, RNF182, MCOLN2, PRIM2, BIRC5, CIMAP1D, ADORA2B, GNA12, NAA50, SEPTIN10, PGAM1, MT1L,
TWNK, GAS2L3, CCT2, RP11-561N12.5, HSF2BP, TBX1, POFUT1, ACOT12, HJURP, RP11-496I2.5, KRR1, KIF25, BUB3, PAX2, CDCA8, MRPS12, CLTA, SPDL1, HASPIN, PRC1, ATP8B3, DLL3, CRIPTOP7, HOXC11, EIF3EP1,
CBL, AC069282.6, HTR1B, NUP43, RP11-564D11.3, CEP20, GINS1, RP11-23J9.7, INPP5A, ZNF239, NCAPG2, BNIP3P17, OR2AG2, DLX2, FZD9, POLR2D, LRPPRC, SGO2, DUXAP8, SLC25A1P5, SRSF2, BFAR, TP53TG3B, HNRNPF, CCT4,
KIF11, ZNF780B, RRN3, RP11-146E13.5, CHEK1, ASS1P12, LYPLA1, OSTM1, GJC1, TMPO, PITX3, MRGBP, NDC1, KIF2C, HERC4, NF2, HSPD1, CCT5, EIF4G1, CHORDC1, NFKBIB, IL31RA, UBASH3B, CENPA, DDX21,
SRSF1, PGAM5, SENP3, KRT32, U2AF2, BNIP3P11, EIF3J, C12orf56, PHF13, UBA2, CKAP5, NCBP2, RASL11A, MERTK, TMEM41B, AMMECR1L, TRIP13, KHSRPP1, CENPO, DNAJC9, TTK, STIP1, E2F3, FBXO45, RP11-55J15.2,
RPL29P23, CD109, LRFN1, RRS1, SBK3, ACP7, UTP18, AIRIM, TFAM, IMMT, LRRC8C, RP11-71B7.1, RP11-126O22.11, USP39, NCAPD3, POGLUT3, ELMOD1, MCMBP, RP11-216L13.21, PRMT3, AC013461.1, WDCP, ATIC, WDR76, RFLNB,
PAK2, PSMD13, DDAH1, CTD-2006C1.10, NIPA1, CHRNA10, HNRNPA2B1, CTAGE7P, EIF5A2, MRTO4, GLRX3, ARHGAP29, ZBTB5, KPNA4, CCNP, UBE2G1, AC114776.1, MICB, DNA2, STOX1, MCTS2, GRHPR, NPM1, ZWILCH, LARP4,
RPF2, JPT2, NETO2, RBFA, FXR1, ZMYM1, PCOLCE2, MT1A, DHX33, CENPH, UNG, RP11-561N12.6, ALX4, DNAJC11, AC010900.2, TBCE, PDCD2, STIL, KLHL5, ZNF354A, SIRT1, XPO1, GBX2, OSTCP1, AURKA
